microRNA set: NAE1
Species: Homo sapiens
Database: miEAA, NPInter mature

microRNAs (64):
hsa-miR-195-3p, hsa-miR-516b-3p, hsa-miR-190a-5p, hsa-miR-590-3p, hsa-miR-1253, hsa-miR-603, hsa-miR-4275, hsa-miR-424-3p, hsa-miR-4328, hsa-miR-18b-3p, hsa-miR-503-5p, hsa-miR-323a-3p, hsa-miR-4307, hsa-miR-4327, hsa-miR-10a-3p, hsa-miR-384, hsa-miR-299-3p, hsa-miR-33a-3p, hsa-miR-525-3p, hsa-miR-339-5p, hsa-miR-138-1-3p, hsa-miR-570-3p, hsa-miR-4267, hsa-miR-202-3p, hsa-miR-149-3p,
hsa-miR-493-5p, hsa-miR-646, hsa-miR-764, hsa-miR-18a-3p, hsa-miR-600, hsa-miR-4301, hsa-miR-1301-3p, hsa-miR-15b-5p, hsa-miR-503-3p, hsa-miR-501-3p, hsa-miR-636, hsa-miR-524-3p, hsa-miR-548c-3p, hsa-miR-199b-5p, hsa-miR-374b-3p, hsa-miR-16-1-3p, hsa-miR-136-3p, hsa-miR-3148, hsa-miR-606, hsa-miR-32-3p, hsa-miR-362-3p, hsa-miR-199a-5p, hsa-miR-16-2-3p, hsa-miR-582-3p, hsa-miR-10b-3p,
hsa-miR-424-5p, hsa-miR-190b-5p, hsa-miR-302c-3p, hsa-miR-409-3p, hsa-miR-425-5p, hsa-miR-655-3p, hsa-miR-497-3p, hsa-miR-580-3p, hsa-miR-516a-3p, hsa-miR-329-3p, hsa-miR-126-3p, hsa-miR-15b-3p, hsa-miR-1250-5p, hsa-miR-15a-3p
